KDM2B (lysine demethylase 2B) (part 4 of 4)
Homo sapiens, TFLink, small- and large-scale evidence

Targets, continued:
SKIDA1, SKIL, SKOR1, SKOR2, SKP1, SKP2, SLA, SLAIN1, SLAIN2, SLBP, SLC10A3, SLC10A4, SLC10A7, SLC11A1, SLC11A2, SLC12A1, SLC12A2, SLC12A4, SLC12A5, SLC12A6, SLC12A7, SLC12A8, SLC12A9, SLC13A3, SLC13A5,
SLC15A1, SLC15A3, SLC15A4, SLC16A1, SLC16A10, SLC16A11, SLC16A12, SLC16A13, SLC16A14, SLC16A2, SLC16A3, SLC16A5, SLC16A6, SLC16A7, SLC16A8, SLC16A9, SLC17A3, SLC17A5, SLC17A7, SLC17A8, SLC17A9, SLC18A2, SLC18A3, SLC18B1, SLC19A1,
SLC19A2, SLC19A3, SLC1A1, SLC1A2, SLC1A3, SLC1A4, SLC1A5, SLC1A6, SLC20A1, SLC20A2, SLC22A11, SLC22A15, SLC22A16, SLC22A17, SLC22A2, SLC22A23, SLC22A3, SLC22A31, SLC22A4, SLC22A5, SLC23A2, SLC24A1, SLC24A3, SLC24A4, SLC25A1,
SLC25A10, SLC25A11, SLC25A12, SLC25A13, SLC25A14, SLC25A15, SLC25A16, SLC25A17, SLC25A19, SLC25A21, SLC25A22, SLC25A23, SLC25A24, SLC25A25, SLC25A26, SLC25A28, SLC25A29, SLC25A3, SLC25A30, SLC25A32, SLC25A33, SLC25A34, SLC25A35, SLC25A36, SLC25A37,
SLC25A38, SLC25A39, SLC25A4, SLC25A40, SLC25A42, SLC25A43, SLC25A44, SLC25A45, SLC25A46, SLC25A48, SLC25A5, SLC25A51, SLC25A53, SLC25A6, SLC26A1, SLC26A10P, SLC26A11, SLC26A2, SLC26A4, SLC26A5, SLC26A6, SLC26A8, SLC27A1, SLC27A2, SLC27A3,
SLC27A4, SLC27A5, SLC27A6, SLC29A1, SLC29A2, SLC29A3, SLC29A4, SLC2A1, SLC2A10, SLC2A11, SLC2A13, SLC2A14, SLC2A4, SLC2A4RG, SLC2A5, SLC2A6, SLC2A8, SLC2A9, SLC30A1, SLC30A10, SLC30A2, SLC30A3, SLC30A4, SLC30A5, SLC30A6,
SLC30A7, SLC30A8, SLC30A9, SLC31A1, SLC31A2, SLC32A1, SLC33A1, SLC33A2, SLC34A2, SLC35A1, SLC35A2, SLC35A3, SLC35A4, SLC35A5, SLC35B1, SLC35B2, SLC35B3, SLC35B4, SLC35C1, SLC35D1, SLC35D2, SLC35D3, SLC35D4, SLC35E1, SLC35E2A,
SLC35E2B, SLC35E4, SLC35F1, SLC35F2, SLC35F3, SLC35F4, SLC35F5, SLC35F6, SLC35G1, SLC35G2, SLC35H1, SLC36A1, SLC36A4, SLC37A1, SLC37A2, SLC37A3, SLC38A1, SLC38A10, SLC38A11, SLC38A12, SLC38A2, SLC38A3, SLC38A4, SLC38A5, SLC38A6,
SLC38A7, SLC38A8, SLC38A9, SLC39A1, SLC39A10, SLC39A11, SLC39A13, SLC39A14, SLC39A3, SLC39A4, SLC39A6, SLC39A7, SLC39A8, SLC39A9, SLC3A2, SLC40A1, SLC41A1, SLC41A2, SLC41A3, SLC43A1, SLC43A2, SLC43A3, SLC44A1, SLC44A2, SLC44A3,
SLC44A4, SLC45A2, SLC45A3, SLC45A4, SLC46A1, SLC46A2, SLC46A3, SLC47A1, SLC48A1, SLC49A3, SLC49A4, SLC4A1, SLC4A10, SLC4A11, SLC4A1AP, SLC4A2, SLC4A3, SLC4A4, SLC4A7, SLC4A8, SLC50A1, SLC51A, SLC52A1, SLC52A2, SLC52A3,
SLC5A2, SLC5A3, SLC5A5, SLC5A6, SLC5A7, SLC60A1, SLC61A1, SLC66A1, SLC66A1LP, SLC66A2, SLC66A3, SLC67A1, SLC67A2, SLC68A1, SLC6A1, SLC6A11, SLC6A12, SLC6A15, SLC6A16, SLC6A19, SLC6A2, SLC6A20, SLC6A3, SLC6A4, SLC6A5,
SLC6A6, SLC6A7, SLC6A8, SLC6A9, SLC71A1, SLC71A2, SLC71A3P, SLC75A1, SLC7A1, SLC7A10, SLC7A2, SLC7A4, SLC7A5, SLC7A6, SLC7A6OS, SLC7A7, SLC7A8, SLC8A1, SLC8A2, SLC8A3, SLC8B1, SLC9A1, SLC9A2, SLC9A3, SLC9A5,
SLC9A6, SLC9A7, SLC9A8, SLC9A9, SLC9B1, SLC9B2, SLC9D1, SLCO2A1, SLCO3A1, SLCO4A1, SLCO4C1, SLCO5A1, SLF1, SLF2, SLFN11, SLFN12L, SLFN13, SLFN5, SLIRP, SLIRP-OT1, SLIT1, SLIT2, SLIT3, SLITRK2, SLITRK3,
SLITRK4, SLITRK5, SLK, SLMAP, SLTM, SLU7, SLX4, SLX9, SMAD1, SMAD2, SMAD3, SMAD4, SMAD5, SMAD6, SMAD7, SMAD9, SMAGP, SMAP1, SMAP2, SMARCA1, SMARCA2, SMARCA4, SMARCA5, SMARCAD1, SMARCAL1,
SMARCC1, SMARCC2, SMARCD1, SMARCD2, SMARCD3, SMARCE1, SMC1A, SMC1B, SMC2, SMC3, SMC4, SMC5, SMC6, SMCHD1, SMCO4, SMCR8, SMDT1, SMG1, SMG5, SMG6, SMG7, SMG8, SMG9, SMIM1, SMIM10L2A,
SMIM10L2B, SMIM12, SMIM13, SMIM14, SMIM15, SMIM19, SMIM20, SMIM23, SMIM24, SMIM26, SMIM29, SMIM30, SMIM32, SMIM36, SMIM43, SMIM5, SMIM7, SMIM8, SMKR1, SMNDC1, SMO, SMOC1, SMOC2, SMOX, SMPD1,
SMPD2, SMPD3, SMPD4, SMPDL3A, SMS, SMTN, SMTNL2, SMU1, SMUG1, SMURF1, SMURF2, SMYD2, SMYD3, SMYD4, SMYD5, SNAI1, SNAI2, SNAI3, SNAP23, SNAP25, SNAP29, SNAP47, SNAP91, SNAPC1, SNAPC2,
SNAPC3, SNAPC4, SNAPC5, SNAPIN, SNCA, SNCAIP, SNCB, SNCG, SND1, SNED1, SNF8, SNIP1, SNN, SNORC, SNPH, SNRK, SNRNP200, SNRNP25, SNRNP35, SNRNP40, SNRNP70, SNRPA, SNRPA1, SNRPB, SNRPB2,
SNRPC, SNRPD1, SNRPD2, SNRPD3, SNRPE, SNRPF, SNRPG, SNRPN, SNTB1, SNTB2, SNTG1, SNTG2, SNU13, SNUPN, SNURF, SNX1, SNX10, SNX11, SNX12, SNX13, SNX14, SNX15, SNX16, SNX17, SNX18,
SNX19, SNX2, SNX20, SNX21, SNX22, SNX24, SNX25, SNX27, SNX29, SNX3, SNX30, SNX31, SNX32, SNX33, SNX4, SNX5, SNX6, SNX7, SNX8, SNX9, SOAT1, SOBP, SOCS1, SOCS2, SOCS3,
SOCS4, SOCS5, SOCS6, SOCS7, SOD1, SOD2, SOHLH2, SON, SORBS1, SORBS2, SORBS3, SORCS1, SORCS2, SORCS3, SORD, SORL1, SORT1, SOS1, SOS2, SOST, SOSTDC1, SOWAHA, SOWAHB, SOWAHC, SOWAHD,
SOX1, SOX10, SOX11, SOX12, SOX13, SOX14, SOX18, SOX2, SOX21, SOX3, SOX30, SOX5, SOX6, SOX7, SOX8, SOX9, SP1, SP100, SP2, SP3, SP4, SP5, SP6, SP7, SP8,
SP9, SPA17, SPACA5, SPACA6, SPACA9, SPAG1, SPAG16, SPAG17, SPAG4, SPAG5, SPAG6, SPAG7, SPAG8, SPAG9, SPARC, SPART, SPAST, SPATA1, SPATA13, SPATA17, SPATA18, SPATA2, SPATA20, SPATA24, SPATA2L,
SPATA32, SPATA33, SPATA4, SPATA6, SPATA6L, SPATA7, SPATC1, SPATC1L, SPATS1, SPATS2, SPATS2L, SPC24, SPC25, SPCS1, SPCS2, SPCS3, SPDEF, SPDL1, SPDYA, SPDYC, SPECC1, SPECC1L, SPEF1, SPEF2, SPEG,
SPEN, SPESP1, SPG11, SPG21, SPG7, SPHK1, SPHK2, SPIB, SPICE1, SPIDR, SPIN1, SPIN2B, SPIN3, SPIN4, SPINDOC, SPINK2, SPINT1, SPINT2, SPIRE1, SPIRE2, SPMAP2L, SPMIP4, SPMIP6, SPMIP8, SPN,
SPNS1, SPNS2, SPNS3, SPO11, SPOCD1, SPOCK1, SPOCK2, SPOCK3, SPON1, SPON2, SPOP, SPOPL, SPPL2A, SPPL2B, SPPL3, SPR, SPRED1, SPRED2, SPRED3, SPRING, SPRTN, SPRY1, SPRY2, SPRY4, SPRYD3,
SPRYD4, SPRYD7, SPSB1, SPSB2, SPSB3, SPSB4, SPTAN1, SPTB, SPTBN1, SPTBN4, SPTBN5, SPTLC1, SPTLC2, SPTSSA, SPTSSB, SPTY2D1, SPX, SQLE, SQOR, SQSTM1, SRA1, SRBD1, SRC, SRCAP, SRCIN1,
SRD5A1, SRD5A3, SREBF1, SREBF2, SREK1, SREK1IP1, SRF, SRFBP1, SRGAP1, SRGAP2, SRGAP2B, SRGAP2C, SRGAP3, SRI, SRL, SRM, SRMS, SRP14, SRP19, SRP54, SRP68, SRP9, SRPK1, SRPK2, SRPK3,
SRPRA, SRPRB, SRPX, SRR, SRRD, SRRM1, SRRM2, SRRM3, SRRM5, SRRT, SRSF1, SRSF10, SRSF11, SRSF12, SRSF2, SRSF3, SRSF4, SRSF5, SRSF6, SRSF7, SRSF8, SRSF9, SRXN1, SS18, SS18L1,
SS18L2, SSB, SSBP1, SSBP2, SSBP3, SSBP4, SSC4D, SSH1, SSH2, SSH3, SSNA1, SSPN, SSR1, SSR2, SSR3, SSR4, SSRP1, SSTR2, SSTR4, SSU72, SSX2IP, ST13, ST20, ST3GAL1, ST3GAL2,
ST3GAL3, ST3GAL4, ST3GAL5, ST3GAL6, ST6GAL1, ST6GAL2, ST6GALNAC2, ST6GALNAC3, ST6GALNAC4, ST6GALNAC6, ST7, ST7L, ST8SIA1, ST8SIA2, ST8SIA4, ST8SIA5, ST8SIA6, STAB1, STAC, STAC2, STAC3, STAG1, STAG2, STAG3, STAM,
STAM2, STAMBP, STAMBPL1, STAP1, STAP2, STAR, STARD10, STARD13, STARD3, STARD3NL, STARD4, STARD5, STARD6, STARD7, STARD8, STARD9, STAT1, STAT2, STAT3, STAT5A, STAT5B, STAT6, STAU1, STAU2, STC2,
STEAP1B, STEAP2, STEAP3, STEAP4, STIL, STIM1, STIM2, STIMATE, STIMATE-MUSTN1, STIP1, STK10, STK11, STK11IP, STK16, STK17B, STK24, STK25, STK26, STK3, STK31, STK32A, STK32B, STK32C, STK33, STK35,
STK36, STK38L, STK39, STK4, STKLD1, STMN1, STMN3, STMND1, STMP1, STN1, STOM, STOML1, STOML2, STON1, STON2, STOX1, STOX2, STPG1, STPG3, STRA6, STRADA, STRADB, STRAP, STRBP, STRIP2,
STRN, STRN3, STRN4, STT3A, STT3B, STUB1, STUM, STX10, STX11, STX12, STX16, STX16-NPEPL1, STX17, STX18, STX1A, STX1B, STX2, STX3, STX4, STX5, STX6, STX7, STX8, STXBP1, STXBP2,
STXBP3, STXBP4, STXBP5, STXBP5L, STXBP6, STYK1, STYX, STYXL1, SUB1, SUCLA2, SUCLG1, SUCLG2, SUCO, SUDS3, SUFU, SUGCT, SUGP1, SUGP2, SUGT1, SULF1, SULF2, SULT1A1, SULT1C4, SULT2B1, SULT4A1,
SULT6B1, SUMF1, SUMF2, SUMO1, SUMO2, SUMO3, SUN1, SUN2, SUOX, SUPT16H, SUPT20H, SUPT3H, SUPT4H1, SUPT5H, SUPT6H, SUPT7L, SUPV3L1, SURF1, SURF2, SURF4, SURF6, SUSD1, SUSD3, SUSD4, SUSD5,
SUSD6, SUV39H2, SUZ12, SV2A, SV2B, SV2C, SVBP, SVEP1, SVIL, SVIP, SVOP, SVOPL, SWAP70, SWI5, SWSAP1, SWT1, SYAP1, SYBU, SYCE1, SYCE1L, SYCE2, SYCE3, SYCN, SYCP2, SYDE1,
SYDE2, SYF2, SYK, SYMPK, SYN1, SYN2, SYN3, SYNC, SYNCRIP, SYNDIG1, SYNDIG1L, SYNE1, SYNE2, SYNE4, SYNGAP1, SYNGR1, SYNGR2, SYNGR3, SYNGR4, SYNJ1, SYNJ2, SYNJ2BP, SYNJ2BP-COX16, SYNM, SYNPO,
SYNPO2, SYNPO2L, SYNRG, SYP, SYPL1, SYPL2, SYS1, SYS1-DBNDD2, SYT1, SYT10, SYT12, SYT13, SYT14, SYT15, SYT16, SYT17, SYT2, SYT3, SYT5, SYT6, SYT7, SYT8, SYT9, SYTL1, SYTL2,
SYTL4, SYVN1, SZRD1, SZT2, TAB1, TAB2, TAC1, TAC3, TACC1, TACC2, TACC3, TACO1, TACR1, TACR2, TADA2B, TADA3, TAF1, TAF10, TAF11, TAF13, TAF15, TAF1A, TAF1B, TAF1C, TAF1D,
TAF3, TAF4, TAF4B, TAF5L, TAF6, TAF6L, TAF7, TAF7L, TAF8, TAF9, TAF9B, TAFA2, TAFA4, TAFA5, TAFAZZIN, TAGAP, TAGLN, TAGLN2, TAGLN3, TAL1, TALDO1, TAMALIN, TAMM41, TANC1, TANGO2,
TANK, TAOK1, TAOK2, TAP1, TAP2, TAPBPL, TAPT1, TARBP1, TARBP2, TARDBP, TARS1, TARS3, TAS1R1, TAS2R14, TASOR, TASOR2, TASP1, TATDN1, TATDN2, TATDN3, TAX1BP1, TAX1BP3, TBC1D1, TBC1D10A, TBC1D10B,
TBC1D10C, TBC1D12, TBC1D13, TBC1D14, TBC1D15, TBC1D16, TBC1D17, TBC1D19, TBC1D2, TBC1D22A, TBC1D24, TBC1D25, TBC1D2B, TBC1D30, TBC1D31, TBC1D32, TBC1D4, TBC1D5, TBC1D7, TBC1D8, TBC1D8B, TBC1D9, TBC1D9B, TBCB, TBCC,
TBCCD1, TBCD, TBCE, TBCEL, TBCK, TBK1, TBKBP1, TBL1X, TBL1XR1, TBL1Y, TBL2, TBL3, TBP, TBPL1, TBPL2, TBR1, TBX1, TBX10, TBX15, TBX18, TBX2, TBX20, TBX21, TBX3, TBX4,
TBX5, TBX6, TBXA2R, TBXAS1, TBXT, TC2N, TCAF1, TCAIM, TCAP, TCEA1, TCEA2, TCEA3, TCEAL1, TCEAL2, TCEAL3, TCEAL4, TCEAL5, TCEANC, TCEANC2, TCERG1, TCERG1L, TCF12, TCF15, TCF19, TCF20,
TCF24, TCF25, TCF3, TCF4, TCF7, TCF7L1, TCF7L2, TCFL5, TCHP, TCIRG1, TCL1A, TCN2, TCP1, TCP11, TCP11L1, TCP11L2, TCTA, TCTN1, TCTN2, TCTN3, TDG, TDH, TDP1, TDP2, TDRD10,
TDRD12, TDRD15, TDRD3, TDRD5, TDRD6, TDRKH, TDRP, TEAD1, TEAD2, TEAD3, TEAD4, TEC, TECPR1, TECPR2, TECR, TEDC1, TEDC2, TEF, TEFM, TEKT1, TEKT2, TEKT3, TEKT4, TEKTL1, TELO2,
TEN1, TENM2, TENM3, TENM4, TENT2, TENT4A, TENT4B, TENT5A, TENT5B, TENT5C, TEP1, TEPSIN, TERF1, TERF2, TERF2IP, TERT, TES, TESC, TESK1, TESMIN, TESPA1, TET1, TET2, TET3, TEX10,
TEX14, TEX19, TEX2, TEX22, TEX261, TEX264, TEX30, TEX38, TEX54, TEX56P, TEX9, TF, TFAM, TFAP2A, TFAP2C, TFAP2E, TFAP4, TFB1M, TFB2M, TFCP2, TFCP2L1, TFDP1, TFDP2, TFEB, TFF3,
TFG, TFIP11, TFPI, TFPI2, TFPT, TFR2, TFRC, TG, TGDS, TGFA, TGFB1, TGFB1I1, TGFB2, TGFB3, TGFBI, TGFBR1, TGFBR3, TGFBR3L, TGFBRAP1, TGIF1, TGIF2, TGIF2-RAB5IF, TGM1, TGM2, TGOLN2,
TGS1, TH, THADA, THAP1, THAP10, THAP11, THAP12, THAP2, THAP3, THAP4, THAP5, THAP6, THAP7, THAP8, THAP9, THBD, THBS1, THBS2, THBS3, THBS4, THEM4, THEM6, THEMIS2, THNSL1, THNSL2,
THOC1, THOC3, THOC5, THOC6, THOC7, THOP1, THRA, THRAP3, THRB, THSD1, THSD4, THSD7A, THSD7B, THTPA, THUMPD1, THUMPD2, THUMPD3, THY1, THYN1, TIA1, TIAL1, TIAM1, TIAM2, TICAM1, TICAM2,
TICRR, TIE1, TIFA, TIGAR, TIGD1, TIGD2, TIGD3, TIGD4, TIGD5, TIGD6, TIGD7, TIMCC, TIMELESS, TIMM10, TIMM10B, TIMM13, TIMM17A, TIMM17B, TIMM21, TIMM22, TIMM23, TIMM23B, TIMM29, TIMM44, TIMM50,
TIMM8A, TIMM8B, TIMM9, TIMMDC1, TIMP1, TIMP2, TINAGL1, TINCR, TINF2, TIPARP, TIPE1, TIPE3, TIPIN, TIPRL, TIRAP, TJAP1, TJP1, TJP2, TJP3, TK1, TK2, TKFC, TKT, TKTL2, TLCD1,
TLCD2, TLCD3A, TLCD3B, TLCD4, TLCD4-RWDD3, TLCD5, TLE1, TLE2, TLE3, TLE4, TLE5, TLE6, TLK1, TLK2, TLL1, TLL2, TLN1, TLN2, TLNRD1, TLR3, TLR4, TLR5, TLR9, TLX1, TLX2,
TLX3, TM2D1, TM2D2, TM2D3, TM4SF19, TM6SF1, TM6SF2, TM7SF2, TM7SF3, TM9SF1, TM9SF2, TM9SF3, TM9SF4, TMA16, TMA7, TMBIM1, TMBIM4, TMBIM6, TMC4, TMC5, TMC6, TMC7, TMC8, TMCC1, TMCC2,
TMCC3, TMCO1, TMCO4, TMCO6, TMED1, TMED10, TMED2, TMED3, TMED4, TMED5, TMED7, TMED8, TMED9, TMEFF2, TMEM101, TMEM105, TMEM106A, TMEM106B, TMEM106C, TMEM107, TMEM108, TMEM109, TMEM11, TMEM114, TMEM116,
TMEM117, TMEM119, TMEM120A, TMEM120B, TMEM121, TMEM121B, TMEM123, TMEM125, TMEM126A, TMEM126B, TMEM127, TMEM128, TMEM129, TMEM130, TMEM131, TMEM131L, TMEM132A, TMEM132B, TMEM132C, TMEM132D, TMEM132E, TMEM134, TMEM135, TMEM138, TMEM141,
TMEM143, TMEM144, TMEM145, TMEM147, TMEM14A, TMEM14B, TMEM14C, TMEM150A, TMEM150B, TMEM150C, TMEM151A, TMEM151B, TMEM154, TMEM158, TMEM161A, TMEM161B, TMEM163, TMEM164, TMEM165, TMEM167A, TMEM167B, TMEM168, TMEM169, TMEM17, TMEM170A,
TMEM170B, TMEM171, TMEM175, TMEM176A, TMEM176B, TMEM177, TMEM178A, TMEM178B, TMEM179, TMEM179B, TMEM18, TMEM181, TMEM182, TMEM183A, TMEM184A, TMEM184B, TMEM184C, TMEM185A, TMEM185B, TMEM186, TMEM187, TMEM191B, TMEM192, TMEM198, TMEM200A,
TMEM200B, TMEM200C, TMEM201, TMEM203, TMEM204, TMEM205, TMEM208, TMEM209, TMEM210, TMEM214, TMEM215, TMEM216, TMEM217, TMEM218, TMEM219, TMEM220, TMEM221, TMEM222, TMEM223, TMEM229A, TMEM229B, TMEM230, TMEM231, TMEM232, TMEM234,
TMEM235, TMEM237, TMEM238, TMEM240, TMEM242, TMEM243, TMEM245, TMEM248, TMEM25, TMEM250, TMEM253, TMEM254, TMEM255B, TMEM256, TMEM256-PLSCR3, TMEM258, TMEM259, TMEM26, TMEM260, TMEM263, TMEM266, TMEM267, TMEM268, TMEM271, TMEM272,
TMEM273, TMEM275, TMEM33, TMEM35B, TMEM37, TMEM38A, TMEM38B, TMEM39A, TMEM39B, TMEM41A, TMEM41B, TMEM42, TMEM43, TMEM44, TMEM45A, TMEM45B, TMEM47, TMEM50A, TMEM50B, TMEM51, TMEM52, TMEM53, TMEM54, TMEM59, TMEM59L,
TMEM60, TMEM61, TMEM62, TMEM63A, TMEM63B, TMEM63C, TMEM64, TMEM65, TMEM67, TMEM68, TMEM69, TMEM70, TMEM72, TMEM74, TMEM74B, TMEM79, TMEM80, TMEM87A, TMEM87B, TMEM8B, TMEM9, TMEM91, TMEM92, TMEM94, TMEM97,
TMEM98, TMEM9B, TMF1, TMIE, TMLHE, TMOD2, TMPO, TMPPE, TMPRSS2, TMSB10, TMSB15A, TMSB15B, TMSB4X, TMT1B, TMTC1, TMTC2, TMTC3, TMTC4, TMUB1, TMUB2, TMX1, TMX2, TMX3, TMX4, TNC,
TNFAIP1, TNFAIP2, TNFAIP3, TNFAIP8, TNFRSF10A, TNFRSF10B, TNFRSF10C, TNFRSF10D, TNFRSF11B, TNFRSF12A, TNFRSF13C, TNFRSF14, TNFRSF18, TNFRSF19, TNFRSF1A, TNFRSF1B, TNFRSF25, TNFRSF4, TNFRSF8, TNFSF11, TNFSF12, TNFSF13, TNFSF13B, TNFSF14, TNFSF8,
TNFSF9, TNIK, TNIP1, TNIP2, TNK1, TNK2, TNKS, TNKS2, TNNC2, TNNI2, TNNI3, TNNI3K, TNNT1, TNNT2, TNNT3, TNPO1, TNPO2, TNPO3, TNRC18, TNRC6A, TNRC6B, TNRC6C, TNS1, TNS2, TNS3,
TNS4, TNXB, TOB1, TOB2, TOE1, TOGARAM1, TOLLIP, TOM1, TOM1L1, TOM1L2, TOMM20, TOMM20L, TOMM22, TOMM34, TOMM40, TOMM5, TOMM6, TOMM7, TOMM70, TONSL, TOP1, TOP1MT, TOP2A, TOP2B, TOP3A,
TOP3B, TOP6BL, TOPBP1, TOR1A, TOR1AIP1, TOR1B, TOR3A, TOR4A, TOX, TOX2, TOX3, TOX4, TP53, TP53AIP1, TP53BP1, TP53BP2, TP53I11, TP53I13, TP53I3, TP53INP1, TP53INP2, TP53TG5, TP73, TPBG, TPBGL,
TPCN1, TPCN2, TPD52, TPD52L1, TPD52L2, TPGS1, TPGS2, TPH2, TPI1, TPM1, TPM2, TPM3, TPM4, TPMT, TPP1, TPP2, TPPP, TPPP3, TPR, TPRA1, TPRG1L, TPRKB, TPRN, TPST1, TPST2,
TPT1, TRA2A, TRA2B, TRABD, TRABD2A, TRABD2B, TRADD, TRAF1, TRAF2, TRAF3, TRAF3IP2, TRAF3IP3, TRAF4, TRAF5, TRAF6, TRAF7, TRAIP, TRAJ53, TRAJ54, TRAK1, TRAK2, TRAM1, TRAM1L1, TRAM2, TRANK1,
TRAP1, TRAPPC1, TRAPPC10, TRAPPC11, TRAPPC12, TRAPPC13, TRAPPC14, TRAPPC2, TRAPPC2B, TRAPPC2L, TRAPPC3, TRAPPC4, TRAPPC5, TRAPPC6A, TRAPPC6B, TRAPPC8, TRAPPC9, TRAV22, TRAV8-4, TRBJ2-3, TRBJ2-4, TRBJ2-5, TRBJ2-6, TRBJ2-7, TRDMT1,
TRERF1, TREX1, TREX2, TRH, TRHDE, TRIAP1, TRIB1, TRIB2, TRIB3, TRIL, TRIM11, TRIM13, TRIM14, TRIM16, TRIM16L, TRIM17, TRIM2, TRIM23, TRIM24, TRIM25, TRIM26, TRIM27, TRIM28, TRIM3, TRIM32,
TRIM33, TRIM35, TRIM36, TRIM37, TRIM39, TRIM4, TRIM41, TRIM44, TRIM45, TRIM46, TRIM47, TRIM52, TRIM56, TRIM58, TRIM59, TRIM62, TRIM65, TRIM67, TRIM68, TRIM69, TRIM7, TRIM71, TRIM8, TRIM9, TRIO,
TRIOBP, TRIP10, TRIP11, TRIP12, TRIP13, TRIP4, TRIP6, TRIQK, TRIR, TRIT1, TRMO, TRMT1, TRMT10A, TRMT10B, TRMT10C, TRMT11, TRMT112, TRMT13, TRMT1L, TRMT2A, TRMT2B, TRMT44, TRMT5, TRMT6, TRMT61A,
TRMT61B, TRMT9B, TRMU, TRNAU1AP, TRNP1, TRNT1, TRO, TROAP, TRPC1, TRPC3, TRPC4, TRPC4AP, TRPC5, TRPC6, TRPM2, TRPM3, TRPM4, TRPM6, TRPM7, TRPS1, TRPT1, TRPV2, TRPV3, TRPV4, TRPV6,
TRRAP, TRUB1, TRUB2, TSACC, TSC1, TSC2, TSC22D1, TSC22D2, TSC22D3, TSC22D4, TSEN15, TSEN2, TSEN34, TSEN54, TSFM, TSG101, TSGA10, TSHR, TSHZ1, TSHZ2, TSHZ3, TSKU, TSLIG1, TSLIG2, TSLIG3A,
TSLIG3C, TSLP, TSN, TSNARE1, TSNAX, TSNAX-DISC1, TSNAXIP1, TSPAN10, TSPAN11, TSPAN12, TSPAN13, TSPAN14, TSPAN15, TSPAN17, TSPAN18, TSPAN19, TSPAN2, TSPAN3, TSPAN31, TSPAN33, TSPAN4, TSPAN5, TSPAN6, TSPAN7, TSPAN8,
TSPAN9, TSPEAR, TSPO, TSPOAP1, TSPYL2, TSPYL5, TSR1, TSR2, TSR3, TSSC4, TSSK3, TSSK6, TST, TSTD1, TSTD2, TSTD3P, TTBK1, TTBK2, TTC12, TTC13, TTC14, TTC16, TTC17, TTC19, TTC21A,
TTC21B, TTC22, TTC23, TTC23L, TTC24, TTC27, TTC28, TTC29, TTC3, TTC31, TTC32, TTC33, TTC34, TTC38, TTC39A, TTC39B, TTC39C, TTC4, TTC5, TTC6, TTC7A, TTC7B, TTC8, TTC9, TTC9B,
TTC9C, TTF2, TTI1, TTI2, TTK, TTL, TTLL1, TTLL10, TTLL11, TTLL12, TTLL13, TTLL3, TTLL4, TTLL5, TTLL6, TTLL7, TTLL8, TTLL9, TTPA, TTPAL, TTYH1, TTYH2, TTYH3, TUB, TUBA1A,
TUBA1B, TUBA1C, TUBA4A, TUBA8, TUBB, TUBB2A, TUBB2B, TUBB3, TUBB4A, TUBB4B, TUBB6, TUBB8, TUBD1, TUBG1, TUBG2, TUBGCP2, TUBGCP3, TUBGCP4, TUBGCP5, TUBGCP6, TUFM, TULP1, TULP3, TULP4, TUNAR,
TUSC1, TUSC2, TUSC3, TUT1, TUT4, TUT7, TVP23A, TVP23B, TVP23C, TWF1, TWF2, TWIST1, TWIST2, TWNK, TWSG1, TXLNA, TXLNB, TXLNG, TXN, TXN2, TXNDC11, TXNDC12, TXNDC15, TXNDC16, TXNDC17,
TXNDC5, TXNDC9, TXNL1, TXNL4A, TXNL4B, TXNRD1, TXNRD2, TXNRD3, TYK2, TYMP, TYMS, TYRO3, TYRP1, TYSND1, TYW1, TYW2, TYW3, TYW5, TZMP1, U2AF1L4, U2AF2, U2SURP, UACA, UAP1, UAP1L1,
UBA1, UBA2, UBA3, UBA5, UBA52, UBAC1, UBAC2, UBALD1, UBALD2, UBAP1, UBAP2, UBAP2L, UBASH3A, UBASH3B, UBB, UBC, UBE2A, UBE2B, UBE2C, UBE2D2, UBE2D3, UBE2D4, UBE2E1, UBE2E2, UBE2E3,
UBE2F, UBE2F-SCLY, UBE2G1, UBE2G2, UBE2H, UBE2I, UBE2J1, UBE2J2, UBE2K, UBE2L5, UBE2L6, UBE2M, UBE2N, UBE2O, UBE2Q1, UBE2Q2, UBE2Q2P16, UBE2R2, UBE2S, UBE2T, UBE2V1, UBE2V2, UBE2W, UBE2Z, UBE3A,
UBE3B, UBE3C, UBE3D, UBE4A, UBE4B, UBFD1, UBIAD1, UBL4A, UBL5, UBL7, UBLCP1, UBN1, UBN2, UBOX5, UBP1, UBQLN1, UBQLN2, UBQLN4, UBR1, UBR3, UBR4, UBR5, UBR7, UBTD1, UBTD2,
UBTF, UBXN1, UBXN10, UBXN11, UBXN2A, UBXN2B, UBXN4, UBXN7, UBXN8, UCHL1, UCHL3, UCHL5, UCK1, UCKL1, UCP1, UCP2, UEVLD, UFD1, UFL1, UFM1, UFSP1, UFSP2, UGCG, UGDH, UGGT1,
UGGT2, UGP2, UGT1A5, UGT3A2, UGT8, UHMK1, UHRF1, UHRF2, UIMC1, ULBP1, ULBP2, ULBP3, ULK1, ULK2, ULK3, UMAD1, UMODL1, UMPS, UNC119, UNC119B, UNC13A, UNC13B, UNC13D, UNC45A, UNC50,
UNC5A, UNC5B, UNC5C, UNC5D, UNC79, UNC80, UNC93B1, UNG, UNK, UNKL, UPB1, UPF1, UPF2, UPF3A, UPF3B, UPK2, UPK3A, UPK3BL1, UPP1, UPP2, UPRT, UQCC1, UQCC2, UQCC3, UQCC4,
UQCC5, UQCC6, UQCR10, UQCR11, UQCRC1, UQCRC2, UQCRH, UQCRQ, URB1, URB2, URGCP, URGCP-MRPS24, URI1, URM1, UROD, UROS, USB1, USE1, USF1, USF2, USF3, USH1C, USH1G, USHBP1, USO1,
USP1, USP10, USP11, USP12, USP13, USP14, USP15, USP16, USP18, USP19, USP2, USP20, USP21, USP22, USP24, USP25, USP27X, USP28, USP29, USP3, USP30, USP31, USP32, USP33, USP34,
USP35, USP36, USP37, USP38, USP39, USP4, USP40, USP42, USP43, USP44, USP45, USP46, USP47, USP48, USP49, USP5, USP51, USP53, USP54, USP6, USP6NL, USP7, USP8, USP9X, USPL1,
UST, UTF1, UTP11, UTP14A, UTP15, UTP18, UTP20, UTP23, UTP25, UTP3, UTP4, UTP6, UTRN, UTS2B, UVRAG, UVSSA, UXS1, UXT, VAC14, VAMP1, VAMP2, VAMP3, VAMP4, VAMP5, VAMP7,
VAMP8, VANGL1, VANGL2, VAPA, VAPB, VARS1, VARS2, VASH1, VASH2, VASN, VASP, VAT1, VAT1L, VAV1, VAV2, VAV3, VAX1, VAX2, VBP1, VCAN, VCF1, VCF2, VCL, VCP, VCPKMT,
VDAC1, VDAC2, VDAC3, VDR, VEGFA, VEGFB, VEGFC, VENTX, VEPH1, VEZF1, VEZT, VGF, VGLL2, VGLL3, VGLL4, VHL, VILL, VIM, VIPAS39, VIPR1, VIPR2, VIRMA, VKORC1, VKORC1L1, VLDLR,
VMA12, VMA21, VMA22, VMAC, VMP1, VNN2, VOPP1, VPREB1, VPS11, VPS13A, VPS13B, VPS13C, VPS13D, VPS16, VPS18, VPS25, VPS26A, VPS26B, VPS26C, VPS28, VPS29, VPS33A, VPS33B, VPS35, VPS35L,
VPS36, VPS37A, VPS37B, VPS37C, VPS37D, VPS39, VPS45, VPS4A, VPS4B, VPS50, VPS51, VPS52, VPS53, VPS54, VPS72, VPS8, VPS9D1, VRK1, VRK2, VRK3, VRTN, VSIG10, VSIG10L, VSIG8, VSIR,
VSNL1, VSTM2A, VSTM2B, VSTM2L, VSTM4, VSX1, VTA1, VTI1A, VTI1B, VTN, VWA1, VWA2, VWA3B, VWA5B2, VWA7, VWA8, VWC2, VWCE, VWDE, WAC, WAPL, WARS1, WARS2, WAS, WASF1,
WASF2, WASF3, WASHC2A, WASHC2C, WASHC4, WASHC5, WASL, WBP1, WBP11, WBP2, WBP2NL, WBP4, WDCP, WDFY1, WDFY2, WDFY3, WDFY4, WDHD1, WDPCP, WDR1, WDR11, WDR12, WDR13, WDR17, WDR18,
WDR19, WDR20, WDR24, WDR25, WDR26, WDR27, WDR3, WDR31, WDR33, WDR35, WDR36, WDR37, WDR38, WDR4, WDR41, WDR43, WDR44, WDR45, WDR45B, WDR46, WDR47, WDR48, WDR49, WDR5, WDR53,
WDR54, WDR55, WDR59, WDR6, WDR62, WDR7, WDR70, WDR72, WDR73, WDR74, WDR75, WDR76, WDR77, WDR81, WDR82, WDR83, WDR83OS, WDR86, WDR87, WDR89, WDR90, WDR91, WDR93, WDR97, WDSUB1,
WDTC1, WEE1, WFDC1, WFDC2, WFDC3, WFIKKN1, WFIKKN2, WFS1, WHR1, WHRN, WIF1, WIPF1, WIPF2, WIPF3, WIPI1, WIPI2, WIZ, WLS, WNK1, WNK2, WNK3, WNK4, WNT1, WNT10A, WNT10B,
WNT11, WNT2, WNT2B, WNT3, WNT3A, WNT4, WNT5A, WNT5B, WNT6, WNT7A, WNT7B, WNT9A, WNT9B, WRAP53, WRAP73, WRN, WRNIP1, WSB1, WSB2, WSCD1, WSCD2, WT1, WTAP, WTIP, WWC1,
WWC2, WWC3, WWOX, WWP1, WWP2, WWTR1, XAB2, XAF1, XBP1, XIAP, XIRP2, XK, XKR4, XKR5, XKR6, XKR7, XKR8, XKR9, XKRX, XPA, XPC, XPNPEP1, XPNPEP3, XPO1, XPO4,
XPO5, XPO6, XPO7, XPOT, XRCC1, XRCC2, XRCC3, XRCC4, XRCC5, XRCC6, XRN1, XRN2, XRRA1, XTBD1, XXYLT1, XYLB, XYLT1, XYLT2, YAE1, YAF2, YAP1, YARS1, YARS2, YBEY, YBX1,
YBX2, YBX3, YDJC, YEATS2, YEATS4, YES1, YIF1A, YIF1B, YIPF1, YIPF2, YIPF3, YIPF4, YIPF5, YIPF6, YIPF7, YJU2, YJU2B, YKT6, YME1L1, YOD1, YPEL1, YPEL2, YPEL3, YPEL4, YPEL5,
YRDC, YTHDC1, YTHDC2, YTHDF1, YTHDF2, YTHDF3, YWHAB, YWHAE, YWHAG, YWHAH, YWHAQ, YWHAZ, YY1, YY1AP1, ZACN, ZAP70, ZAR1, ZAR1L, ZBBX, ZBED1, ZBED11, ZBED3, ZBED4, ZBED5, ZBED6,
ZBED8, ZBED8L, ZBP1, ZBTB1, ZBTB10, ZBTB12, ZBTB14, ZBTB16, ZBTB17, ZBTB18, ZBTB2, ZBTB20, ZBTB21, ZBTB22, ZBTB24, ZBTB25, ZBTB26, ZBTB3, ZBTB32, ZBTB33, ZBTB34, ZBTB35, ZBTB37, ZBTB38, ZBTB39,
ZBTB4, ZBTB40, ZBTB41, ZBTB42, ZBTB43, ZBTB44, ZBTB45, ZBTB46, ZBTB47, ZBTB48, ZBTB49, ZBTB5, ZBTB6, ZBTB7A, ZBTB7B, ZBTB7C, ZBTB8A, ZBTB8B, ZBTB9, ZC2HC1A, ZC2HC1C, ZC3H10, ZC3H11A, ZC3H12A, ZC3H12C,
ZC3H12D, ZC3H13, ZC3H14, ZC3H15, ZC3H18, ZC3H3, ZC3H4, ZC3H6, ZC3H7A, ZC3H7B, ZC3H8, ZC3HAV1, ZC3HAV1L, ZC3HC1, ZC4H2, ZCCHC12, ZCCHC14, ZCCHC17, ZCCHC18, ZCCHC2, ZCCHC24, ZCCHC4, ZCCHC7, ZCCHC8, ZCCHC9,
ZCRB1, ZCWPW1, ZCWPW2, ZDBF2, ZDHHC1, ZDHHC11, ZDHHC12, ZDHHC13, ZDHHC14, ZDHHC15, ZDHHC16, ZDHHC17, ZDHHC18, ZDHHC2, ZDHHC20, ZDHHC21, ZDHHC22, ZDHHC23, ZDHHC24, ZDHHC3, ZDHHC4, ZDHHC5, ZDHHC6, ZDHHC7, ZDHHC8,
ZDHHC9, ZEB1, ZEB2, ZER1, ZFAND1, ZFAND2A, ZFAND2B, ZFAND3, ZFAND4, ZFAND5, ZFAND6, ZFAT, ZFC3H1, ZFHX2, ZFHX3, ZFHX4, ZFP1, ZFP14, ZFP2, ZFP28, ZFP3, ZFP30, ZFP36, ZFP36L1, ZFP36L2,
ZFP37, ZFP41, ZFP57, ZFP62, ZFP64, ZFP69, ZFP69B, ZFP82, ZFP90, ZFP91, ZFP91-CNTF, ZFPL1, ZFPM1, ZFPM2, ZFR, ZFR2, ZFTA, ZFTRAF1, ZFX, ZFY, ZFYVE1, ZFYVE16, ZFYVE19, ZFYVE21, ZFYVE26,
ZFYVE27, ZFYVE28, ZFYVE9, ZG16B, ZGPAT, ZGRF1, ZHX1, ZHX1-C8orf76, ZHX2, ZHX3, ZIC1, ZIC2, ZIC3, ZIC4, ZIC5, ZIK1, ZKSCAN1, ZKSCAN2, ZKSCAN4, ZKSCAN5, ZKSCAN7, ZKSCAN8, ZMAT1, ZMAT3, ZMAT4,
ZMAT5, ZMIZ1, ZMIZ2, ZMPSTE24, ZMYM1, ZMYM2, ZMYM3, ZMYM4, ZMYM5, ZMYM6, ZMYND10, ZMYND11, ZMYND12, ZMYND15, ZMYND19, ZMYND8, ZNF10, ZNF100, ZNF101, ZNF106, ZNF107, ZNF112, ZNF114, ZNF117, ZNF12,
ZNF121, ZNF124, ZNF132, ZNF133, ZNF134, ZNF135, ZNF136, ZNF138, ZNF140, ZNF141, ZNF142, ZNF143, ZNF146, ZNF148, ZNF154, ZNF16, ZNF160, ZNF165, ZNF17, ZNF174, ZNF177, ZNF18, ZNF180, ZNF181, ZNF182,
ZNF184, ZNF185, ZNF189, ZNF19, ZNF195, ZNF197, ZNF2, ZNF200, ZNF202, ZNF205, ZNF207, ZNF211, ZNF212, ZNF213, ZNF214, ZNF215, ZNF217, ZNF219, ZNF224, ZNF227, ZNF229, ZNF23, ZNF230, ZNF232, ZNF233,
ZNF234, ZNF236, ZNF239, ZNF24, ZNF248, ZNF25, ZNF250, ZNF251, ZNF253, ZNF254, ZNF256, ZNF26, ZNF260, ZNF263, ZNF264, ZNF266, ZNF267, ZNF268, ZNF273, ZNF274, ZNF275, ZNF276, ZNF277, ZNF28, ZNF280B,
ZNF280C, ZNF280D, ZNF281, ZNF282, ZNF283, ZNF285, ZNF286A, ZNF286B, ZNF287, ZNF292, ZNF3, ZNF30, ZNF300, ZNF302, ZNF304, ZNF311, ZNF316, ZNF317, ZNF318, ZNF319, ZNF32, ZNF320, ZNF321P, ZNF322, ZNF324,
ZNF324B, ZNF326, ZNF329, ZNF331, ZNF333, ZNF334, ZNF33A, ZNF33B, ZNF34, ZNF341, ZNF343, ZNF345, ZNF346, ZNF347, ZNF35, ZNF354A, ZNF354B, ZNF358, ZNF362, ZNF365, ZNF367, ZNF37A, ZNF382, ZNF383, ZNF384,
ZNF385A, ZNF385B, ZNF385C, ZNF385D, ZNF391, ZNF394, ZNF395, ZNF396, ZNF397, ZNF398, ZNF404, ZNF407, ZNF408, ZNF41, ZNF410, ZNF414, ZNF415, ZNF416, ZNF417, ZNF418, ZNF419, ZNF420, ZNF423, ZNF425, ZNF426,
ZNF428, ZNF429, ZNF43, ZNF432, ZNF433, ZNF436, ZNF438, ZNF439, ZNF44, ZNF440, ZNF442, ZNF444, ZNF445, ZNF446, ZNF449, ZNF45, ZNF451, ZNF454, ZNF460, ZNF461, ZNF462, ZNF467, ZNF468, ZNF469, ZNF470,
ZNF471, ZNF473, ZNF48, ZNF480, ZNF483, ZNF484, ZNF487, ZNF488, ZNF490, ZNF491, ZNF492, ZNF493, ZNF496, ZNF497, ZNF500, ZNF501, ZNF502, ZNF503, ZNF506, ZNF507, ZNF510, ZNF511, ZNF511-PRAP1, ZNF512, ZNF512B,
ZNF513, ZNF514, ZNF516, ZNF517, ZNF518A, ZNF518B, ZNF521, ZNF524, ZNF525, ZNF526, ZNF527, ZNF528, ZNF529, ZNF530, ZNF532, ZNF536, ZNF540, ZNF541, ZNF543, ZNF544, ZNF546, ZNF547, ZNF548, ZNF549, ZNF550,
ZNF551, ZNF555, ZNF557, ZNF558, ZNF559, ZNF561, ZNF562, ZNF563, ZNF564, ZNF565, ZNF566, ZNF567, ZNF568, ZNF569, ZNF57, ZNF570, ZNF571, ZNF573, ZNF574, ZNF575, ZNF576, ZNF577, ZNF578, ZNF579, ZNF580,
ZNF581, ZNF582, ZNF583, ZNF584, ZNF585B, ZNF586, ZNF587B, ZNF589, ZNF592, ZNF593, ZNF594, ZNF596, ZNF598, ZNF599, ZNF600, ZNF605, ZNF606, ZNF607, ZNF608, ZNF609, ZNF610, ZNF611, ZNF613, ZNF614, ZNF615,
ZNF616, ZNF618, ZNF619, ZNF620, ZNF621, ZNF622, ZNF623, ZNF624, ZNF625, ZNF625-ZNF20, ZNF627, ZNF628, ZNF629, ZNF630, ZNF638, ZNF639, ZNF641, ZNF644, ZNF646, ZNF649, ZNF652, ZNF653, ZNF654, ZNF655, ZNF658,
ZNF66, ZNF660, ZNF662, ZNF664, ZNF667, ZNF668, ZNF669, ZNF671, ZNF672, ZNF674, ZNF675, ZNF677, ZNF680, ZNF681, ZNF682, ZNF684, ZNF687, ZNF688, ZNF689, ZNF69, ZNF691, ZNF692, ZNF695, ZNF696, ZNF697,
ZNF699, ZNF7, ZNF70, ZNF700, ZNF701, ZNF703, ZNF704, ZNF706, ZNF707, ZNF708, ZNF709, ZNF71, ZNF710, ZNF711, ZNF713, ZNF714, ZNF717, ZNF721, ZNF724, ZNF730, ZNF732, ZNF736, ZNF738, ZNF74, ZNF740,
ZNF746, ZNF747, ZNF749, ZNF750, ZNF75A, ZNF75D, ZNF76, ZNF761, ZNF763, ZNF764, ZNF765, ZNF768, ZNF77, ZNF770, ZNF771, ZNF773, ZNF774, ZNF775, ZNF778, ZNF780A, ZNF781, ZNF782, ZNF783, ZNF784, ZNF785,
ZNF786, ZNF787, ZNF788P, ZNF789, ZNF79, ZNF790, ZNF791, ZNF792, ZNF793, ZNF799, ZNF8, ZNF800, ZNF804A, ZNF804B, ZNF805, ZNF808, ZNF81, ZNF813, ZNF814, ZNF816, ZNF821, ZNF827, ZNF829, ZNF83, ZNF830,
ZNF836, ZNF839, ZNF84, ZNF841, ZNF843, ZNF844, ZNF845, ZNF846, ZNF85, ZNF850, ZNF852, ZNF853, ZNF860, ZNF862, ZNF865, ZNF875, ZNF878, ZNF879, ZNF880, ZNF888, ZNF891, ZNF91, ZNF92, ZNFX1, ZNG1A,
ZNG1C, ZNG1E, ZNHIT1, ZNHIT2, ZNHIT3, ZNHIT6, ZNRD2, ZNRF1, ZNRF2, ZNRF3, ZPBP, ZPBP2, ZPR1, ZRANB3, ZRSR2, ZSCAN1, ZSCAN10, ZSCAN12, ZSCAN16, ZSCAN18, ZSCAN2, ZSCAN20, ZSCAN21, ZSCAN23, ZSCAN25,
ZSCAN26, ZSCAN29, ZSCAN30, ZSCAN31, ZSCAN32, ZSCAN5A, ZSCAN9, ZSWIM2, ZSWIM3, ZSWIM4, ZSWIM5, ZSWIM6, ZSWIM7, ZSWIM8, ZSWIM9, ZW10, ZWILCH, ZWINT, ZXDC, ZYG11A, ZYG11B, ZYX, ZZEF1, ZZZ3
